Organism: Homo sapiens
Source: miEAA, NPInter precursor

microRNAs (3):
- hsa-mir-196a-2
- hsa-mir-411
- hsa-mir-6807

microRNA set: ANKRD36BP1
